ACTB (Homo sapiens): relations recorded in MSigDB transcription factor motif sets

ACTB has its expression controlled by ELK1; ETS2; GABPA; GABPB2; GTF3A; HNF4A; LEF1; MAZ; MYOD1; NRF1; REPIN1; SRF; TCF12; TFAP4.